Organism: Nakaseomyces glabratus CBS 138
Source: Gene Ontology annotations
Aspect: molecular function
Evidence codes: IEA electronic annotation

Genes annotated directly (4):
- CAGL0D05258g: contributes to, IEA
- CAGL0L11198g: enables, IEA
- CAGL0L12188g: contributes to, IEA
- CAGL0M01408g: contributes to, IEA

GO term: DNA/DNA annealing activity
An activity that facilitates the formation of a complementary double-stranded DNA molecule.
Identifier: GO:1990814
Synonyms: DNA reannealing activity
Parent terms: is a single-stranded DNA binding; is a catalytic activity, acting on DNA; is a annealing activity
